GO term: adenine biosynthetic process
Species: Rattus norvegicus
Database: Gene Ontology annotations
Description: The chemical reactions and pathways resulting in the formation of adenine, 6-aminopurine, one of the five main bases found in nucleic acids and a component of numerous important derivatives of its corresponding ribonucleoside, adenosine.
Identifier: GO:0046084
Synonyms: adenine anabolism; adenine biosynthesis; adenine formation; adenine synthesis
Parent terms: is a purine nucleobase biosynthetic process; is a adenine metabolic process
Child terms with annotated genes: adenine salvage (1)
Aspect: biological process
Evidence codes: IBA biological aspect of ancestor

Genes annotated directly (1):
- Gart (phosphoribosylglycinamide formyltransferase, phosphoribosylglycinamide synthetase, phosphoribosylaminoimidazole synthetase): involved in, IBA

Further genes annotated to more specific terms (1):
Aprt
